# ZBTB4 (zinc finger and BTB domain containing 4)

Organism: Homo sapiens
Source: ChEA3 tissue library, other lower GI
Content: genes co-expressed with the factor in samples of this tissue

Co-expressed genes (300):
PIP5K1C, GNA12, CTIF, BCL9L, SH3PXD2A, TPP1, COL6A1, LAMP1, UBAP2L, MMP2, FBLN5, MRC2, TRAM2, ZMIZ1, PXDN, DVL3, ADGRA2, MEF2D, MFAP4, TTYH3, MEGF8, LOXL2, TIMP2, ARHGAP23, MMP14,
CRTAP, CUX1, NCOR2, FADS2, ABL1, NDST1, PLBD2, TM9SF4, COL5A1, FKBP10, EHD2, TFE3, TSHZ1, MXRA8, POLR2A, MAP4, GORASP2, PLXNA1, FBXL7, HCN2, RAI1, LRP1, CRTC3, C14orf132, ECE1,
TGFBI, TGFB1, ARHGEF17, RAB7A, AFAP1, SLC1A5, NID1, AC009336.19, ATN1, OLFML2A, STXBP1, VAX2, TSSK5P, MXRA7, TEX261, CYP2F2P, DKK3, S1PR3, THBS2, BACE1, HCFC1, SLC16A2, ZYX, ULK1, PDGFRB,
GLI2, NID2, ANKRD52, SELENON, LTBP2, PCDHGB7, KCTD7, MTSS2, GANAB, PRRC2A, LDB1, TBC1D20, SPOCK1, SKI, PEAR1, IGFBP4, RP11-730A19.9, SEC61A1, ST6GALNAC4P1, SLC35B2, KIF3C, MLLT1, EPB41L1, ANTXR1, WIZ,
CREB3L2, RASA3, CIZ1, PIK3R2, DUSP7, DAG1, SSC5D, VAT1L, RAB11FIP5, SERINC4, SRCAP, ZFP36L1, SF3A1, CLIP3, CITED2, MEIS3P2, C6orf89, PTGFRN, MASP1, SYPL2, ABCA2, HS3ST3A1, EPAS1, KLHL29, MPZL1,
SLC12A4, DPY19L2P5, HSPB6, CACNA1H, GDF1, KCTD10, TMEM214, PRKCA, RUSC2, PCDHGA12, PTPRS, SNX33, SEC16A, UBE2R2, AGRN, RAB5B, QRICH1, AXL, SETD1B, GPSM1, EVC, KIRREL1, ZNF777, AGPAT1, ACLY,
MAMLD1, CNTNAP1, RIPPLY1, FBXO10, TEAD3, KIF26B, FYCO1, ADRA1D, BDKRB2, CDH13, SLC2A10, CLPTM1, MTCL2, CAVIN1, ADAMTS2, GLIS2, AC000078.5, SLC6A9, ALDH1L2, GPNMB, ATP8B2, GRINA, TRIM8, ASAP1, F2R,
PHF21A, VCL, UBE2Z, PI4K2A, DBN1, GJA3, CLSTN1, GS1-184P14.2, ZFAND3, DVL2, SLC41A1, SUPT6H, MYH9, ZDHHC8, FKBP9, ZC3H7B, PBXIP1, FSCN1, NLGN2, VASN, NTF4, HTR1B, KHSRP, PPM1AP1, SH3PXD2B,
DNM1P34, PARVA, PLPPR2, EHD3, GPR107, SH2B2, PABPC1, TMEM184B, UAP1L1, SAP130, SDC3, POM121C, PCOLCE, SPARC, SLC9A1, RP5-878I13.2, GJD3, CD99L2, CREBBP, TP53I11, FAM131C, PPP1R18, NCSTN, IRX2-DT, RBM15B,
LOX, ARCN1, LARP1, ACVR1, SPMAP2L, GPR176, UBAP1, CALD1, AL034550.1, SSTR1, KLF17P2, PCDHGA3, ACTN1, TCAF1P1, PRRC2B, BGN, CIC, BCORL1, COLGALT1, PATL1, RP11-45M22.4, ITGB5, HTRA1, RP11-1348G14.6, SZRD1,
CRISPLD2, RAVER1, HGSNAT, LDLR, CBS, EP400, LTBP3, RP11-195F19.29, FAM43A, AC004057.1, ULBP2, KANK2, TGM2, C1orf198, ZDHHC7, TBC1D2B, EPHB4, RP11-577H5.5, DCAF7, SST, HDLBP, NYAP1, SERPINH1, FTL, KDELR3,
TGOLN2, COL6A2, ZCCHC24, LLGL1, PACS1, MARCHF4, TNS1, POM121, MAP1LC3B, B4GALT1, AEBP1, PCDHGA11, DIP2C, CLIP2, H6PD, ARHGEF2, REEP2, FOXL2NB, ZMAT3, FHL2, RP11-339B21.8, RP11-100G15.7, KMT2D, ANGPTL2, MAML1
